Organism: Homo sapiens
Source: Harmonizome dataset Allen Brain Atlas Adult Human Brain Tissue Gene Expression Profiles
Set type: tissue
Association: gene-tissue associations by differential expression of gene across tissues
Measurement: gene expression by microarray

High expression (817):
ADAMTSL1, RBPMS2, TCF7L2, CCDC68, CDH6, CREG1, SLC8A3, NTS, ADGRG6, CYP27C1, TINCR, AKR1C4, TOX3, AKR1C1, PROX1, GDF10, GRIN2D, AKR1C3, PDCD1, PTHLH, CASQ2, FZD9, GALM, NKD1, NSDHL,
XYLT2, ARID5B, SLC7A3, GPR68, WNT2, C1orf94, VPS8, TBK1, PRKG2, TP53I3, OPN1MW, GPA33, CHST10, PTPN3, COL6A5, TLK1, KIRREL3, STXBP6, NPR1, SSR3, RPEL1, STARD4, SMCO2, NTNG1, VAMP2,
TTN, BRINP1, KITLG, OPRL1, MARCHF3, VOPP1, COL10A1, KLHL41, SLC35D1, ABCB10, TMEM41A, BCHE, VANGL1, MYO1B, VWC2L, RAB4A, CS, NOD2, FERMT3, ENPP5, KIAA0319, MYBPC2, PAMR1, OPRM1, PNPLA3,
UBTD1, PITPNC1, SLC17A6, SNX7, CYLD, HABP2, PRXL2A, METRNL, ANKRD34C, MCF2, RHOBTB1, FOXP2, ACSL3, CPNE7, CCDC141, TGFBI, DEFA5, ADGRA1, PDCL3P4, MATN3, UBE2H, FLJ38379, WLS, INPP4B, RGS8,
DEPTOR, ASAP1, CACNA1C, MCUB, FAM20A, MEGF9, RGS16, CLINT1, CA12, P2RY4, EEA1, PCDHGA1, RAB8B, PEPD, IRAG1, SLC27A4, CHRNA4, RCC2, HCN4, MYOZ2, CIT, NTAQ1, LOC650157, CRH, PDK3,
SYT9, IFITM5, SPATA22, HDAC5, GALNT14, LHX9, UBL4B, TPD52, ANXA2P3, SAMD5, SH3KBP1, ILDR2, C7orf25, RAP1GDS1, RAB6A, IL21R, MED19, POLR2A, GABBR1, CNKSR3, PTDSS2, HRH3, CREB3L3, REEP5, AMOTL1,
SHOX2, FZD8, FRAS1, CELF2, PCDHB10, SOCS6, GPR4, PALM2AKAP2, CPLX3, PDE5A, CPSF3, TMEM50B, DLEU7, NXPH1, DAPL1, ADCY3, PRELID2, SLC22A3, C8orf33, CD47, STPG1, VGF, TRIM49B, MIMS2, BMP5,
KCNA5, ROBO1, TTC38, PPP1R11, CLMN, TAFA4, SPSB4, VENTX, CNTN4, AIRIM, RGS3, NDUFAF4, VPS9D1, OR7G1, EPHA8, RBBP9, NMT2, WNT3, ARFGAP2, COX6A2, ARSF, PITPNM1, MED12L, KRT13, ASB10,
ST8SIA4, VASH2, KIAA0825, SLC19A4P, COL4A3, C2CD2, MUC3A, DDX10, MIR205HG, SPHAR, TMEM131, CST7, CACNA1G, SHISAL1, ZNF155, NXPH2, GNAO1, RORA, CFAP61, SRPK2, TRIM35, PARVG, FGF13, COX8C, HEBP2,
SNRNP70, CASP7, CTNND1, S100A14, IDH1, EFNA2, RETREG1, SESTD1, SLITRK6, OC90, PFKL, THSD4, ATAD2, TRUB1, DBNDD1, MSLN, TEX56P, RASSF3, NOTCH2NLA, GSR, GRWD1, TMEM97, OR8H3, SPOCK2, PDZD11,
LRRN1, RDH12, EAF1, LRRTM1, FKBP4, TIMM10B, APP, SULF1, CTSC, GTF2H3, NR2F1, ATP2C1, NCSTN, NDFIP1, NOTCH2, LEF1, B3GLCT, CDH11, TM7SF2, ZNF423, FAM182B, INPP5A, OVOS1P, LOC400750, ADCYAP1,
PRKAR1A, ZDHHC22, SLC67A1-AS, LRRC55, ATP2A2, BSPRY, GPR161, RDH11, KYAT3, PPIAP26, COPS9, PSMC5, HTR7, ALOXE3, ELAPOR2, CGB2, ERO1A, MCCC2, ENPP1, ALKBH6, CRYZ, TRIM21, CCBE1, DTX2, ZMAT3,
SURF4, NMBR, EPHA1, MRC2, LOC440434, POLRMT, CDADC1, NEXN, MCUR1, LINC00663, MAP4, ALOX15, TGOLN2, CHRNA2, SLC38A8, TMED5, COL4A4, GRIP2, CABP2, LYPD6B, MTSS2, ITGA9, ANK2, VASN, FLJ22184,
MAP1B, SETP10, FAM20C, ASF1A, LYPD6, SYNRG, PCP4, PLS1, TUBA8, DGKH, ADGRD1, MYH11, IGKV1D-8, EEF2KMT, PRODH2, FAM110A, XRCC6P5, FIGN, LDOC1, TSPAN2, PTPRJ, PCOLCE2, SLC4A3, LRTM3, ADRA1D,
LINC00852, ITIH3, MTOR, HMGB3P30, GLI3, SYT11, KCTD17, EVX1, GPR85, IRS2, CEACAM20, B3GNT7, SPINK2, RASGRP3, RNF185, PFKFB2, FLT3LG, PLOD1, DMBX1, ACTG2, CILK1, COX15, PCDHB6, TRIM8, TSPAN12,
LINC02870, MYEOV, RASGRF1, MMP15, ABHD11, DENND4B, LOC100418883, PPFIBP1, EGFEM1P, OSBPL5, C6orf132, ZAP70, PCDHB13, SLC38A7, EPN3, KLK4, SLC2A13, TRIM23, PRKCH, CHRNA6, MANSC1, NLGN4X, ABHD12B, DDA1, GAP43,
LRRC41, PI3, HMX2, EHBP1, GAL3ST2, KIAA1958, CD247, ITPR2, PLEKHJ1, IMPG2, DIPK1C, GALNTL6, SSTR3, MRPL3, GMEB2, GARS1, VDAC1P1, PLPP7, RNF220, TES, PWWP2B, VWA7, CNTNAP2, CLGN, MEF2A,
FERD3L, SYCE1L, EXTL2, ZNF404, MRGPRG-AS1, CARD11, SLC8B1, HMGCS1, SCAF1, CFAP92, HES4, MAPRE2, RRS1, C3orf70, HMGB3P24, SOX14, ZNF730, RASD2, LCNL1, SUSD4, DKFZp434L192, PPP2CB, ANKEF1, ADAR, RSU1,
PDP1, BIN1, PPY, APOBEC3B, CHRNA3, SYNDIG1L, MIR4435-2HG, SEMA4B, GRAMD2A, SESN3, MMUT, PTGIR, GAREM2, AAK1, GPHA2, CLCF1, LONP2, ACTA1, DEFB115, LOC401480, LOC643387, OR10G8, LRRC49, BDH2, B4GALT6,
OR10A4, DDAH1, RPE, STUM, CYTH2, PAWR, DYNC1LI1, LOC100129781, LCE1C, FEM1C, B4GALT2, VAV3, LOC339352, GUCY1A1, SLC6A17, TAF11, SUMO3, PDCL3, COXFA4L3, SEMA4G, SPOUT1, COL25A1, DOLPP1, KCNK2, GOLGA8CP,
TAS2R39, RAPGEF4, TOX2, RAB1A, SLC25A40, PTMS, SLC23A2, DPYS, ACP2, KRTAP23-1, LOC100289350, S100A3, CLASP2, RGS7BP, RUNX1-IT1, UBE2V2, MECOM, CAPRIN1, NPL, CPNE4, ANXA2P1, CELA1, KRTAP13-1, KLHL5, CLDN12,
GRM2, ZNF114, HARS1, KRTAP8-1, MCMDC2, RTN3, CEP70, ANP32CP, OTX1, ABTB3, AMER2, CTNNB1, C5orf58, CYFIP2, NFIL3, DNAJB4, LOC100128364, PHKB, ADM, UBLCP1, STK24, ANHX, LOC100130746, CLTCL1, ABCA4,
TOR1A, RLIMP3, FJX1, TFE3, OR6C2, ERGIC1, ATP6AP2, CITED2, ODAM, FBLN5, OR7E91P, NR2F1-AS1, TNKS, ANGPTL6, TREX1, OPRK1, GFRAL, RIMS2, CDC42, PGAM4, PSMB11, PARP10, FAM187B, PHACTR2, PGAP4,
SCOC, TFDP3, NMU, KRTAP12-4, PTGES, LRP4, CAMK2D, CALML3, NPHS2, FAM43B, SETD7, SASH1, SIK3, NPTX2, LRTM2, KRTAP6-1, KCNJ14, TMBIM6, MANEA, SEPTIN6, DMRTA1, LOC643997, CTRB1, HMGB3P27, ABCA9,
RPE65, TEX30, STS, KCNQ3, LRRC39, ISX, BLTP1, ELMO1, UBE2O, ATP6V1B2, PGAM1P5, NEK11, LHFPL3, ADPRHL1, CAPN13, C1orf53, CEACAM22P, TSPAN32, OTUB2, TAAR2, HSDL2-AS1, LOC442293, EML4, CPNE9, KRTAP11-1,
RTN4RL1, DEAF1, PSMD8, IZUMO1R, TYSND1, SP5, KLHL13, IDI2, HIP1R, BCAM, HMGB3P1, ARVP6125, CMTR1, UPRT, SNAP91, ASCL2, PGBDF, OTOS, REEP6, HNRNPKP3, MIR1-1HG, MRAP2, ATP13A5, GSG1L, PLAC8,
NOL6, PANK3, COPS5, UXS1, TRMT13, LOC554207, CHRNA1, ELAVL2, TM2D3, LYSMD4, SEZ6L, OR14C36, RIPK4, PRSS57, KRTAP19-8, OSTCP1, ZFHX3, AUTS2, TENM4, PPM1E, LOC643438, ZNF319, LOC339059, PDGFRL, HELZ2,
CCDC112, RASSF5, TANGO2, RNPS1, IDI1, SLC8A1, PNPLA6, INHBA, BCORP1, PDE6G, ZNF665, TESK1, MED29, PLCB4, ACOT7, FREM3, LOC652276, AHNAK2, MYO9A, ZEB1, HNRNPCL1, CHRNB2, SLC2A6, SGPP1, PPP2R5D,
NHSL1, POLE2, CIMAP1D, TMEM278, ITSN2, SLC24A3, OXGR1, CDSN, EYA4, XIAP, RRP12, CSHL1, SNRPCP2, EPS15L1, PAX9, TBL3, IGSF3, DIABLO, CPTP, DNAAF1, PIKFYVE, CHAC1, PRSS23, RASL10B, LOC401777,
SLC6A10P, GBP6, ACTG1P4, FSTL4, ZNF467, TMEM135, CANT1, RAB3C, DERL3, DPEP3, ACTR2, IL17C, ASIC4, GEMIN7, SNAPC3, ZNF512, CT47A11, SLC43A2, CRAT, SUCLA2, SMAP1, STRIP2, RDH10, OR52N4, FSTL3,
FAM86C1P, LARS1, FAM86B1, KRTAP13-4, PLEKHA7, GKN1, FAM32A, SLC67A2, RASL11A, PRDM13, SRGAP1, OR10H5, ARRB1, SYPL2, MMGT1, RTTN, SF3A2, CCDC71L, OR2M3, GART, OR7A10, CALB2, PAK4, GGNBP1, NOP56P2,
PSMD13, TCP1P3, DNAH17, AQP10, EGFLAM, NRSN1, TNFAIP3, INCA1, DDX24, MYDGF, ANXA2, CRYGD, PREPL, PTPRM, NEK7, SPTBN1, ATAD3C, SAA1, SGCB, SH3BGRL2, TNFRSF8, APC, SUSD2, LOC389199, DRD2,
WARS1, GPR78, CDCA3, OGFR, PLEKHG1, RGMA, OR2W5, OR3A2, CTRB2, CASK, TBXA2R, PRR13, CLCN6, NFASC, NANS, RBBP8NL, CLDN19

Low expression (759):
P3H1 LINC01341 UTP23 PPP1R1C INO80C CHCHD7 LOC100049716 CTBP2P4 LOC100128239 CTBP2 CEP162 FRG1 ST7L FBXO25 LXN GALNT1 IL27RA PDIA5 RPLP0 HAPLN1 SETDB2 VSIG8 GMCL1 EXO5 PENK
TSLIG1 CARD9 NUPR2 MPPED2 NPTX1 SARNP CCDC59 GTF2B CCNH CCDC149 MYO7A MTR GPNMB KRT18P55 FAM228A LOC100287869 PPIL6 RPL7A TNNC2 AP3M1 CCND2 LYN PIAS1 SVBP SPARCL1
GTF2H5 RYR2 SMIM8 KRTCAP3 ING1 RPS6KA6 NOVA1 PLEKHO1 GGPS1 HNRNPH1 DTL PRKAA2 UIMC1 USP47 GPX7 POLG2 ST7 KLHL28 ATAD5 ACSM3 PIP5K1B RAPH1 PAN3 CDK13 CROCCP2
ZNHIT6 HDDC2 ETNK1 SIRAL2 CEP78 MST1P2 LGI2 TRMT61B WDPCP PROCA1 RBBP8 ELF2 KHDC1L ZNF136 RAD54L AP1S2 GFRA2 C17orf107 STX10 TSLIG3C ZWILCH PTTG2 CD8A LNP1 DACH1
STAC2 USP39 ITGB3BP LSM1 SETD4 SEC22A RBX1 PHACTR1 CFP LRRC37BP1 C8orf34 HEXD TSG101 TRERF1 MED30 SIPA1L1 TCAM1P LOC100131564 MICU2 NRG4 ADAM17 MPV17L TMA7 RABL2A FANCM
NHS SSTR2 LOC100240734 DRAM2 KCNN2 SUSD6 ACP6 XYLB TMEM39B LYSMD3 PDSS1 CIAO2B SNRPD2P1 CNIH4 COX19 IFT172 FAM218A RBMX2 TMEM243 TENT2 MMP16 LOC400684 DGUOK DNAJC3-DT CEP57
COMMD3 CNPY3 CA1 MED20 LIPT1 FIGNL2 VAPA GRB2 NAB1 FAM24B SERTAD4 HSPBAP1 MPP7 PHF13 LTA4H TRIM52 CNR1 THYN1 PAXX H2AC19 RPL27 RPS16 SIN3A LYST NVL
NKTR TRIAP1 EIF4A1 EZH2 CLEC4G TAF1B COP1 ZSCAN12 TENT4A CUL4B RPS2 DET1 TMEM200A KCNG1 NOS1 PLD5 SNHG12 KNTC1 TMEM43 CEP20 EIF3L RANBP1 WDR83OS FAHD2B SLITRK5
SIVA1 GSTA3 RPF1 FAM86DP FAM13A MICAL1 ANAPC16 TSTD2 IAH1 PRRT4 RYK TBC1D32 ZFC3H1 RARRES1 HAX1 CTNNAL1 ATP5MC1 TSPAN19 RBBP7 CRYGS HSF2 NPM2 RPL28 PATE2 BAIAP2
NCAPG2 EIF3D STRADB DNAH2 SWI5 PABIR2 NDUFC1 PARD6B WDR59 DNAJC2 NUP205 C1orf162 SPIN3 CSE1L MAPKAPK5-AS1 MBIP RPL10 OBI1 CYP26B1 LINC01003 SCYL3 DUSP23 ARFGAP3 RBFA RAD18
CALML4 TRMT1L FOXP4 FAM90A1 SFXN4 LRP12 TOR3A TEX10 RCN3 MAGOH PGM1 ZCCHC7 MRPS26 MED13L MPP3 POP5 MRPS31 SS18L2 MIS18A SNHG15 TRAPPC11 RAD52 PHF20L1 TAC1 CATSPER2P1
ARMH3 ANAPC10 TOMM7 RPL17 PTGR1 UBE2S ZMYND10 LANCL3 INTS10 LAGE3P1 RMP64 VRK1 TLE4 SERP2 RIPOR2 LIG1 PCARE VILL PPIL1 SUGT1P3 SULT1A2 CTAGE4 ZBTB24 RPS6KB1 TM6SF1
YTHDC2 SIRT1 ZNF322 COMMD6 SARS2 FSTL5 APAF1 CGRRF1 VLDLR ZFAND2B LINC00339 STAMBPL1 RPSAP9 MST1 RPL18AP3 RPSAP52 RIMKLB MEIG1 RAD51AP2 KIF27 LOC644662 STX5 MBLAC2 DICER1-AS1 RCOR1
HAUS3 NSUN5 RPLP0P2 KRT18 GGTLC1 ALG13 POLD3 TRAF3 CDAN1 SLC5A4 LAMC1 RNF2 PPWD1 ASCC1 TMPRSS9 NMNAT3 CABP1 SMDT1 CRYM LSM7 MCF2L-AS1 ZBED11 PEG10 LSM3 ZMYM6
KCTD8 SNTG1 HECTD1 SIX4 MAD1L1 E2F6 POLE3 PAFAH1B3 OXSM THAP12 KLF3-AS1 C15orf61 ANAPC4 PNOC EDF1 MLH1 ZSWIM7 MYL6B BDKRB2 LOC283788 BOLA3 CDH4 MYLK4 ZNF584 RBMX
CCNL1 SFI1 CUZD1 HTR1E COL22A1 CACNA1I RPL18 RPSAP15 STK4 RFT1 RASGEF1A ARMC7 PPIEL ARPC2 MXD1 ZNF410 MDK DUSP12 CDYL ZFTA DGKE GAA MRPL36 FAM228B DDX47
MYCBP CRIP3 GATAD2A TTC21B EDRF1 EDEM1 TP53AIP1 PUS7L THRA IFT43 RBFOX3 PRDM1 GFPT2 DTX4 CPSF1 AOC2 ADCK5 NUP54 LOC155060 HS3ST4 GRPR ACTR8 CAMTA1 SLC25A43 PRADC1
PUM3 NAAA BTF3L4 CCDC144NL COPS6 MBTD1 RPL22 DPM3 UAP1 SNRPD2 DZIP1 IL11 MIER1 BICD2 ZNF207 ORC4 SNRPF RPP21 EID3 MGME1 CD24 ZFP69 HACL1 IFT25 NARS2
EIF4A1P6 ST3GAL1 PET100 DAAM1 FASTKD3 ANKRD18B HMGXB4 ZNF280C SUGT1P4-STRA6LP-CCDC180 RPS20 RGS10 RPS19 KTI12 ATAD2B UBE2D4 MRPL14 C12orf57 GLCCI1 RGPD1 PER2 NAA11 ZNF777 HERPUD2 CCZ1B LOC100132356
LAS1L TMED4 MRPL33 ZNF354A NNAT GID8 NAE1 PPIL2 RPS2P32 SLITRK4 ERBB4 UXT WDR74 PIN4 RBIS SLC35F3 KANSL1-AS1 AMZ2 HNRNPU SCRN2 CNOT6L TYW1 UNC5D GALNT7 RFC5
KBTBD11 IDNK LOC100287430 GON4L PMM2 LOC730098 MAN1A1 ALG10B ARMC8 RNF149 SQSTM1 ZNF697 LRRC37B ZNF660 MIX23 IMMP2L RBM26 ZNF563 KCNN4 GORAB VLDLR-AS1 RPS27 TYW5 HMGB2 POLR2I
EEF1G YTHDC1 RPP38 PLGRKT MCF2L2 SLC7A14 ZP3 SULF2 NUP107 ANKRD28 EZHIP RPAIN RPL13 FOSL1 AIM2 ZNF518A SRSF10 TMEM39A CENATAC WDHD1 NPRL2 KLF11 SNRPD1 SF3B5 PKD2L2
METAP1 RFC3 MBD4 PEX39 MTREX PLRG1 CSK ZBED4 RPL14 TMEM196 TEFM RPL4 RHOF CCDC12 ZNF347 SLC35A1 BAG2 ORC5 AK8 CPNE8 GCFC2 ACCS GAS5 LOC646903 ZFP2
PDCD7 RPS14 PTRHD1 RPSA KLHL8 LOC148430 RAI1 CNTRL STX11 CSMD1 TCAP NUDT1 DLG2 AGO1 CEP76 EBAG9 MRPL54 UBL5 CFAP184 SYNCRIP NR4A2 PLAC8L1 SGCZ RPS28 RPL13AP20
KRT18P65 WNK3 CCSER1 TUBB1 RPS25 POM121L8P PRR12 AFAP1 NOXO1 SKIC8 DGKA PARP16 NOXA1 ZBED8 MTIF3 XTBD1 RPL36AL ING2 YAE1 LDAF1 RNF10 C1orf50 R3HCC1L SNORD81 LARGE1
PKNOX2 TP53I11 NFYA SRGAP2C LETMD1 BAIAP2-DT RNF19A PRPF31 CLCA1 LZTR1 COQ7 MEIS3 KSR2 REX1BD ITGA2B MCM3AP RPS15 GOLGA7B RAB26 HMCES LOC100272217 MFSD6L KLHDC1 DDX54 THG1L
ASXL1 TSPAN16 ZC3H14 CHRNA10 MPDZ MYO1F JADE1 TWF2 FBXO46 GRM8 LAMP5 PCSK4 PRH2 NEBL-AS1 RPL19 NAA38 ANXA7 URB1 NAA35 ITGAE SSBP3 PMPCB IL4R EEF1AKMT2 PRXL2C
DENND3 HARS2 MRPS18A MRPL53 KIAA1328 ZNF273 KIR3DL3 GPX1P1 CD6 RPS7 FAU PRPF40B HNRNPA3 AMZ2P1 BTG1 AK1 A1BG PCGF6 ATG5 EPM2AIP1 FLJ38668 RFTN1 NWD2 POU5F1 DIPK2A
STXBP5L HSD17B11 SLC35F4 CFAP91 RPS17 FOSL2 INTS6L KANSL3 ZNF594 CEP72 SPTBN5 EMC9 ADGRV1 BLOC1S1 SNX27 FLJ20712 HYMAI SFTPD IFRD1 NRXN3 SAMD14 LOC100132261 HOPX RTL1 ZNF267
LINC00115 FCRLB GHRL IGLL3P PALS2 KCNN1 GREB1 C1orf220 NKAIN1 GPR135 LOC440311 N4BP2L1 CD27 IER3IP1 SPIDR RCBTB2 COIL ERH CZIB CPSF4 POPDC2 POLR3GL MKRN1 KLHDC9 ZNF23
TRAM2 USE1 EGR4 CCDC6 EIF2B1 WFDC2 STK11IP SCPEP1 EEF1A1

Gene set: rostral group of intralaminar nuclei, right
